Pathway: BIOCARTA_CCR3_PATHWAY
Species: Rattus norvegicus
Database: MSigDB C2, Enrichment Map gene sets
Note: members projected from human orthologs

Genes (17):
- Mapk1 (mitogen activated protein kinase 1)
- Rhoa (ras homolog family member A)
- Ccl11 (C-C motif chemokine ligand 11)
- Mapk3 (mitogen activated protein kinase 3)
- Ccr3 (C-C motif chemokine receptor 3)
- Rock2 (Rho-associated coiled-coil containing protein kinase 2)
- Pik3c2g (phosphatidylinositol-4-phosphate 3-kinase, catalytic subunit type 2 gamma)
- Prkcb (protein kinase C, beta)
- Map2k1 (mitogen activated protein kinase kinase 1)
- Limk1 (LIM domain kinase 1)
- Ppp1r12b (protein phosphatase 1, regulatory subunit 12B)
- Hras (HRas proto-oncogene, GTPase)
- Raf1 (Raf-1 proto-oncogene, serine/threonine kinase)
- Gnaq (G protein subunit alpha q)
- Prkca (protein kinase C, alpha)
- Plcb1 (phospholipase C beta 1)
- Myl2 (myosin light chain 2)
